Transcription factor: ZIM2 (zinc finger imprinted 2)
Species: Homo sapiens
Database: ChEA3 tissue library, fibroblast
Content: genes co-expressed with the factor in samples of this tissue

Co-expressed genes (300):
MAGEA8, RP11-307E17.9, OR4K2, PKDREJ, RP11-829H16.5, RP11-310K10.1, RP11-115P21.1, MROH3P, OC90, RP11-76H14.2, RNF151, FAM149B1P1, AC008074.5, SLC17A6, OR4B1, SLC6A19, SOCS2P2, OR9K2, RP13-213K19.1, OR2A14, ACKR5, MTMR8, USP17L22, KRTAP10-3, ELOBP3,
PRAMEF25, NOBOX, TEX47, OR13Z3P, TIFAB, FGFR3P5, RP11-424I3.1, CH17-128G5.1, RP11-375N15.1, FAM90A17, TRIM51BP, CH507-254M2.4, SPATA31A1, RP11-216M21.9, CETN1, KRTAP11-1, TRIM51HP, OR10Z1, FAM90A15, IGLV3-32, RP11-228O6.2, RP5-937E21.1, SRIP1, CTD-3051L14.14, RP11-618M23.1,
KRT128P, C18orf63, BPIFB2, SPATA31E3P, NDUFB1P2, FAM8A2P, MRGPRG, IL9RP2, RP11-497J7.4, ZNF877P, MGAT4D, MROH5, SIGLECL1, OR4A16, TRBV7-5, OR51T1, NTF6A, VN1R32P, SLC22A13, SLC25A1P4, MS4A1, OR5J2, CST13P, KRTAP9-4, TAAR1,
RP11-122C5.2, PTF1A, VCX3A, OR10D5P, SRMP1, UGT2B10, OR5K3, IFNL4, OR10J9P, RP11-111A24.2, NXF4, RP11-361A21.3, OR4N3P, RP1-172B20.6, OR2L2, RCBTB2P1, RP11-321E2.2, TBC1D3P1, DCDC2C, RP11-96A1.4, CRYGB, TIMD4, HCG22, HMGB3P18, SERPINA7,
CCER1, LRRC53, RPL12P39, PRPS1P1, AC116050.1, AC005758.1, RP11-144G6.13, AC068042.1, NATP, OR4A47, RP11-536C10.10, RP11-379K17.2, CPNE6, OR3A3, NTF6G, GULOP, DAO, TRPC5OS, FAR2P4, USP17L6P, GUSBP8, RP11-206P5.1, ABC7-481722F1.1, FEM1AP3, OR1E2,
ZBED1P1, AC004899.3, RP11-49K24.9, TBC1D28, ATP6V0E1P3, CBLL2, CH17-38B12.4, GARIN5B, KRTAP21-1, CTD-2525I3.8, SPATA31E2P, KCNA6, POM121L2, RP11-925D8.3, PEG3, ADAM7, CR392000.1, PHB1P2, RP3-425C14.7, MROH4P, RP11-434C1.5, U66059.29, SMR3A, XXBAC-BPGBPG24O18.1, NLRP6,
CTB-14A14.1, CYP4F23P, SF3A3P1, TCP10L2, TRIM42, KRT8P25, BTNL2, OR5B2, MTNR1A, IGKV1D-33, USP17L11, LRRC34P2, TEKT1, AC009541.1, FOXI1, CD1E, GDPD4, LYZL1, DNAI2, AC008984.6, WASF1P1, RBM22P1, AC118758.1, FOXN3P1, RP11-261B23.2,
OR13K1P, AC090505.5, AF121897.4, MTCO3P39, HLA-DPA3, KCNJ1, PGBD4P8, RBMXL3, RP11-317M22.1, TREML4, NBPF21P, CEACAM16, HMGB1P23, RP11-274B18.3, CDCP2, KRTAP13-5P, RP11-440I14.4, OR51I1, RP11-167P22.5, SLCO1B1, RP11-325E5.4, HTR1B, PGAM1P3, PIGPP2, RPL17P45,
RP13-225O21.5, AC010975.2, PHF2P2, PHB2P1, LEMD1, AC006115.6, DEFB121, RP3-344J20.3, RP1-281H8.3, RP11-440D17.2, C3P1, CTD-2301A4.1, ARX, PHKG1P2, KNOP1P1, AC136352.2, ISCUP1, MOS, DUX4L17, RP11-274J7.3, SOCS5P1, RP11-261B23.1, RP11-429G17.2, ADAM30, NWD2,
RP11-313I2.8, RP3-433G13.1, RP11-633G11.1, DNAAF11P1, TUBB4BP4, ABHD17AP7, CDC27P1, BNIP5, CTC-260E6.7, CTHRC1P1, RAD54L2, SDAD1P4, RP11-298E10.1, CTB-60E11.12, MTCO3P5, CTD-2266L18.1, MRPS17P3, DUXAP5, OR5AN1, SUMO2P2, GOLGA8DP, REXO1L3P, RP11-78F17.3, RP11-564C4.4, MARVELD2,
OR5M13P, FAR2P2, RP13-177J6.4, RP11-146D12.5, SLC17A2, CHRM1, NBEAP3, RP11-593F5.1, RPL35AP22, CYP2AC1P, KRTAP27-1, OR5AC1, PRSS38, PRSS59P, DRD5, GCGR, OR2G2, IGLV3-16, ABCF2P2, MTMR7, DUXAP11, IGKV2D-14, PDIA2, AC007064.29, CT476828.20,
CYB5AP5, OR6X1, TMEM247, OR10H5, DDX11L5, RP3-416J7.1, RP11-98H4.4, TRAV26-2, RP11-443B9.1, TRAV8-1, RNF133, AC005154.8, RP11-62L10.1, RP11-335E14.1, AP1S2P1, RP11-478B11.2, OR5K4, RP11-698E18.1, AC063979.1, GLYCAM1, CTD-2267G17.2, MTCYBP31, RP11-583F24.3, OR51J1, RPSAP35
